Organism: Mus musculus
Source: Alliance of Genome Resources disease annotations
Evidence codes: IEA electronic annotation

Associated genes (57):
- Uchl5 (ubiquitin carboxyl-terminal esterase L5): marker via orthology, IEA based on Uchl5 (Rno)
- Slc39a13 (solute carrier family 39 (metal ion transporter), member 13): marker via orthology, IEA based on Slc39a13 (Rno)
- Cxcl5 (C-X-C motif chemokine ligand 5): marker via orthology, IEA based on Cxcl6 (Rno)
- Cps1 (carbamoyl-phosphate synthetase 1): marker via orthology, IEA based on Cps1 (Rno)
- Sqstm1 (sequestosome 1): marker via orthology, IEA based on SQSTM1 (Hsa)
- Mif (macrophage migration inhibitory factor (glycosylation-inhibiting factor)): marker via orthology, IEA based on Mif (Rno)
- Cat (catalase): marker via orthology, IEA based on Cat (Rno)
- Cd27 (CD27 antigen): marker via orthology, IEA based on Cd27 (Rno)
- Hfe (homeostatic iron regulator): marker via orthology, IEA based on Hfe (Rno)
- Cyp3a13 (cytochrome P450, family 3, subfamily a, polypeptide 13): implicated via orthology, IEA based on CYP3A4 (Hsa)
- C6 (complement component 6): implicated via orthology, IEA based on C6 (Rno)
- Mir155 (microRNA 155): marker via orthology, IEA based on MIR155 (Hsa)
- Cd59a (CD59a antigen): marker via orthology, IEA based on Cd59b (Rno)
- Gstm6 (glutathione S-transferase, mu 6): implicated via orthology, IEA based on GSTM1 (Hsa)
- Cxcl2 (C-X-C motif chemokine ligand 2): marker via orthology, IEA based on Cxcl2 (Rno)
- Cebpa (CCAAT/enhancer binding protein alpha): marker via orthology, IEA based on Cebpa (Rno)
- Ace (angiotensin I converting enzyme): implicated via orthology, IEA based on ACE (Hsa) | marker via orthology, IEA based on ACE (Hsa)
- Myc (Myc proto-oncogene, bHLH transcription factor): marker via orthology, IEA based on MYC (Hsa)
- Gdnf (glial cell line derived neurotrophic factor): marker via orthology, IEA based on GDNF (Hsa)
- Gstt1 (glutathione S-transferase, theta 1): implicated via orthology, IEA based on GSTT1 (Hsa)
- Il6 (interleukin 6): marker via orthology, IEA based on Il6 (Rno)
- Cav1 (caveolin 1, caveolae protein): marker via orthology, IEA based on Cav1 (Rno)
- Angpt2 (angiopoietin 2): marker via orthology, IEA based on ANGPT2 (Hsa)
- Fas (Fas cell surface death receptor): marker via orthology, IEA based on FAS (Hsa)
- Adipor2 (adiponectin receptor 2): marker via orthology, IEA based on Adipor2 (Rno)
- Gstm1 (glutathione S-transferase, mu 1): implicated via orthology, IEA based on GSTM1 (Hsa)
- Il1b (interleukin 1 beta): marker via orthology, IEA based on Il1b (Rno)
- Plaur (plasminogen activator, urokinase receptor): marker via orthology, IEA based on PLAUR (Hsa)
- Cldn1 (claudin 1): marker via orthology, IEA based on Cldn1 (Rno)
- Pcna (proliferating cell nuclear antigen): marker via orthology, IEA based on Pcna (Rno)
- Cd59b (CD59b antigen): marker via orthology, IEA based on Cd59b (Rno)
- Nfe2l2 (nuclear factor, erythroid derived 2, like 2): implicated via orthology, IEA based on NFE2L2 (Hsa)
- Mtor (mechanistic target of rapamycin kinase): marker via orthology, IEA based on MTOR (Hsa)
- Lpl (lipoprotein lipase): marker via orthology, IEA based on Lpl (Rno)
- Keap1 (kelch-like ECH-associated protein 1): marker via orthology, IEA based on KEAP1 (Hsa)
- Igf2 (insulin-like growth factor 2): marker via orthology, IEA based on Igf2 (Rno)
- Psmd14 (proteasome (prosome, macropain) 26S subunit, non-ATPase, 14): marker via orthology, IEA based on Psmd14 (Rno)
- Cxcl1 (C-X-C motif chemokine ligand 1): marker via orthology, IEA based on Cxcl1 (Rno)
- Bhmt (betaine-homocysteine methyltransferase): marker via orthology, IEA based on Bhmt (Rno)
- Mmp9 (matrix metallopeptidase 9): marker via orthology, IEA based on Mmp9 (Rno)
- Ca3 (carbonic anhydrase 3): marker via orthology, IEA based on Ca3 (Rno)
- Ager (advanced glycosylation end product-specific receptor): marker via orthology, IEA based on AGER (Hsa)
- Hamp2 (hepcidin antimicrobial peptide 2): marker via orthology, IEA based on Hamp (Rno)
- Otc (ornithine transcarbamylase): marker via orthology, IEA based on Otc (Rno)
- Sod1 (superoxide dismutase 1, soluble): implicated via orthology, IEA based on SOD1 (Hsa)
- Aldh2 (aldehyde dehydrogenase 2, mitochondrial): implicated via orthology, IEA based on ALDH2 (Hsa)
- Nedd8 (neural precursor cell expressed, developmentally down-regulated gene 8): marker via orthology, IEA based on NEDD8 (Hsa)
- Vegfa (vascular endothelial growth factor A): marker via orthology, IEA based on VEGFA (Hsa)
- Ctla4 (cytotoxic T-lymphocyte-associated protein 4): implicated via orthology, IEA based on CTLA4 (Hsa)
- Hamp (hepcidin antimicrobial peptide): marker via orthology, IEA based on Hamp (Rno)
- Gstm2 (glutathione S-transferase, mu 2): implicated via orthology, IEA based on GSTM1 (Hsa)
- Gstm3 (glutathione S-transferase, mu 3): implicated via orthology, IEA based on GSTM1 (Hsa)
- Hif1a (hypoxia inducible factor 1, alpha subunit): marker via orthology, IEA based on Hif1a (Rno)
- Cyp2e1 (cytochrome P450, family 2, subfamily e, polypeptide 1): implicated via orthology, IEA based on CYP2E1 (Hsa) | marker via orthology, IEA based on CYP2E1 (Hsa), Cyp2e1 (Rno)
- Tnf (tumor necrosis factor): marker via orthology, IEA based on Tnf (Rno)
- Eif2s1 (eukaryotic translation initiation factor 2, subunit 1 alpha): implicated via orthology, IEA based on Eif2s1 (Rno)
- Tbxas1 (thromboxane A synthase 1, platelet): marker via orthology, IEA based on Tbxas1 (Rno)

Further genes annotated to more specific terms (81):
- Abcb11 (ATP-binding cassette, sub-family B member 11)
- Actg2 (actin, gamma 2, smooth muscle, enteric)
- Adipoq (adiponectin, C1Q and collagen domain containing)
- Adra2a (adrenergic receptor, alpha 2a)
- Agt (angiotensinogen)
- Ahr (aryl-hydrocarbon receptor)
- Akt1 (Akt serine/threonine kinase 1)
- Alb (albumin)
- App (amyloid beta precursor protein)
- Ar (androgen receptor)
- Arrb2 (arrestin, beta 2)
- Birc3 (baculoviral IAP repeat-containing 3)
- C3 (complement component 3)
- Ccl12 (C-C motif chemokine ligand 12)
- Ccl2 (C-C motif chemokine ligand 2)
- Ccl3 (C-C motif chemokine ligand 3)
- Ccl5 (C-C motif chemokine ligand 5)
- Cd14 (CD14 antigen)
- Cd68 (CD68 antigen)
- Cnp (2',3'-cyclic nucleotide 3' phosphodiesterase)
- Col1a1 (collagen, type I, alpha 1)
- Cpt1a (carnitine palmitoyltransferase 1a, liver)
- Crp (C-reactive protein, pentraxin-related)
- Ctsb (cathepsin B)
- Cyp7a1 (cytochrome P450, family 7, subfamily a, polypeptide 1)
- Ddr1 (discoidin domain receptor family, member 1)
- Ddr2 (discoidin domain receptor family, member 2)
- Fabp2 (fatty acid binding protein 2, intestinal)
- Fgf15 (fibroblast growth factor 15)
- Fkbp5 (FK506 binding protein 5)
- Foxo1 (forkhead box O1)
- Gabrg2 (gamma-aminobutyric acid type A receptor, subunit gamma 2)
- Hmgcr (3-hydroxy-3-methylglutaryl-Coenzyme A reductase)
- Icam1 (intercellular adhesion molecule 1)
- Il13 (interleukin 13)
- Il18 (interleukin 18)
- Il18bp (interleukin 18 binding protein)
- Jak2 (Janus kinase 2)
- Klf5 (Kruppel-like transcription factor 5)
- Lbp (lipopolysaccharide binding protein)
- Ldlr (low density lipoprotein receptor)
- Lep (leptin)
- Lrp1 (low density lipoprotein receptor-related protein 1)
- Mir122 (microRNA 122)
- Mmp13 (matrix metallopeptidase 13)
- Mthfr (methylenetetrahydrofolate reductase)
- Nfkb1 (nuclear factor of kappa light polypeptide gene enhancer in B cells 1, p105)
- Nfkbia (nuclear factor of kappa light polypeptide gene enhancer in B cells inhibitor, alpha)
- Nlrp3 (NLR family, pyrin domain containing 3)
- Nqo1 (NAD(P)H dehydrogenase, quinone 1)
- Nr0b2 (nuclear receptor subfamily 0, group B, member 2)
- Nr1d1 (nuclear receptor subfamily 1, group D, member 1)
- Nr1h3 (nuclear receptor subfamily 1, group H, member 3)
- Nr1h4 (nuclear receptor subfamily 1, group H, member 4)
- Ocln (occludin)
- Pemt (phosphatidylethanolamine N-methyltransferase)
- Plau (plasminogen activator, urokinase)
- Ppara (peroxisome proliferator activated receptor alpha)
- Ppargc1a (peroxisome proliferative activated receptor, gamma, coactivator 1 alpha)
- Ppargc1b (peroxisome proliferative activated receptor, gamma, coactivator 1 beta)
- Rela (Rela proto-oncogene, NFKB subunit)
- Ren1 (renin 1 structural)
- Ren2 (renin 2 tandem duplication of Ren1)
- Scarb1 (scavenger receptor class B, member 1)
- Sell (selectin, lymphocyte)
- Serpine1 (serine (or cysteine) peptidase inhibitor, clade E, member 1)
- Serpinf1 (serine (or cysteine) peptidase inhibitor, clade F, member 1)
- Slc10a1 (solute carrier family 10 (sodium/bile acid cotransporter family), member 1)
- Smad3 (SMAD family member 3)
- Sod2 (superoxide dismutase 2, mitochondrial)
- Srebf1 (sterol regulatory element binding transcription factor 1)
- Srebf2 (sterol regulatory element binding factor 2)
- Stat1 (signal transducer and activator of transcription 1)
- Tg (thyroglobulin)
- Tgfb1 (transforming growth factor, beta 1)
- Tjp1 (tight junction protein 1)
- Tlr2 (toll-like receptor 2)
- Tlr4 (toll-like receptor 4)
- Tlr9 (toll-like receptor 9)
- Ubd (ubiquitin D)
- Vwf (Von Willebrand factor)

Disease: alcohol-associated liver disease
A liver disease resulting from excessive alcohol intake.
Identifier: DOID:0070658
Synonyms: alcoholic liver disease; alcoholic liver diseases; alcohol-related liver disease
Parent terms: is a liver disease; is a Alcohol-Related Disorders
Child terms with annotated genes: metabolic dysfunction and alcohol associated liver disease (44); alcoholic hepatitis (34); alcoholic liver cirrhosis (29)
